Organism: Homo sapiens
Source: Harmonizome dataset WikiPathways Pathways 2024
Set type: pathway
Association: protein-pathway associations from curated pathways
Measurement: association by literature curation

Genes (54):
ADCY1, ADCY10, ADCY2, ADCY3, ADCY4, ADCY5, ADCY6, ADCY7, ADCY8, ADCY9, ADORA2A, CAMK2A, CHRNA7, CREB1, DRD1, DRD2, GRIA1, GRIN1, GRIN2A, GRIN2B, GRIN2C, GRIN2D, GUCY1A1, GUCY1A2, GUCY1B1,
NOS1, PDE10A, PDE11A, PDE12, PDE1A, PDE1B, PDE1C, PDE2A, PDE3A, PDE3B, PDE4A, PDE4B, PDE4C, PDE4D, PDE5A, PDE6A, PDE6B, PDE6C, PDE6D, PDE6G, PDE6H, PDE7A, PDE7B, PDE8A, PDE8B,
PDE9A, PPP1R1B, PRKACA, PRKG1

Set: Phosphodiesterases in neuronal function
Link: https://www.wikipathways.org/pathways/WP4222.html
